# Acute respiratory distress syndrome

Organism: Homo sapiens
Source: Enrichr library Rare Diseases GeneRIF ARCHS4 Predictions
Set type: genes associated with a disease
Resource: https://www.ncbi.nlm.nih.gov/gene/about-generif

Genes (200):
ABCD1, ACSL1, ADGRE2, ADORA2A, AMPD3, ANPEP, ANXA11, AP5B1, AQP9, ARAP1, ARHGAP31, ARHGEF11, ARHGEF2, B4GALT5, BCL3, C1QA, C1QC, C5AR1, CASP5, CCR1, CCR5, CCRL2, CD163, CD274, CD4,
CD68, CEBPB, CEBPD, CHMP4B, CREG1, CSRNP1, CTDSP1, CTSA, CTSB, CTSD, CTSH, CTSS, CTSZ, CXCL16, CXCL3, DHX58, DRAM1, EFHD2, EHBP1L1, EHD1, EHD4, ELF4, ELL, EMILIN2, ENG,
EPAS1, FBRS, FCGRT, FLVCR2, FOSL2, FURIN, GAA, GAK, GBP2, GNAI2, GNS, GPR84, GRAMD1A, GRINA, GRN, H6PD, HCK, HELZ2, ICAM1, IER3, IFNGR2, IGF2R, IL10RA, IL13RA1, IL1RN,
IL4R, IRAK2, ISY1-RAB43, ITGAX, KCNQ1, KHNYN, LACTB, LAMP1, LGALS9, LILRB2, LILRB3, LILRB4, LITAF, LRP10, LYN, MAN2B1, MAP2K3, MAPKAPK2, METRNL, MGAT1, MMP14, MMP19, MOB3C, MSC, MVP,
MYH9, MYO9B, N4BP1, NCF2, NFKB1, NFKB2, NINJ1, NOD2, NPL, NUCB1, OGFR, OSCAR, PACSIN2, PARP10, PARP12, PFKFB3, PICALM, PIK3R5, PILRA, PIM3, PLAUR, PLEKHM2, PLEKHO2, PLXND1, PML,
PNPLA6, PPARD, PPP1R18, PRKCD, PSAP, PTGS2, PTPN1, PXDC1, RAB20, RAB35, RAB5C, RAB7B, RAPGEF1, RELB, RIPK1, RNF19B, RXRA, SBNO2, SDF4, SECTM1, SIGLEC1, SIGLEC9, SIRPA, SLAMF7, SLC15A3,
SLC43A2, SNX9, SOCS3, SOD2, SPHK1, SPI1, SPSB1, SQOR, SRC, STAT3, STAT6, STK40, STOM, STX11, STXBP2, SUSD6, TAP1, TBC1D2B, TCIRG1, TEP1, TFE3, TGFB1, TGFBR2, TGOLN2, TICAM1,
TLN1, TLR2, TLR4, TMBIM1, TMEM127, TNFAIP2, TNFRSF14, TNFRSF1A, TNFRSF1B, TNIP1, TNS3, TOM1, TPCN1, TPP1, TRAF1, TRIM25, TRIP10, TYMP, UNC93B1, VASP, WDR1, ZC3H12A, ZDHHC5, ZNFX1, ZYX
